Leukemia acute
Homo sapiens, miEAA, MNDR precursor

microRNAs (20):
- hsa-mir-662
- hsa-mir-619
- hsa-mir-635
- hsa-mir-654
- hsa-mir-641
- hsa-mir-1236
- hsa-mir-935
- hsa-mir-627
- hsa-mir-1247
- hsa-mir-611
- hsa-mir-1180
- hsa-mir-600
- hsa-mir-150
- hsa-mir-589
- hsa-mir-511
- hsa-mir-582
- hsa-mir-545
- hsa-mir-769
- hsa-mir-1287
- hsa-mir-222
